Set: MP_DECREASED_CIRCULATING_INTERFERON_TYPE_I_LEVEL
Species: Mus musculus
Database: MSigDB 2026.2.Mm, Mammalian Phenotype Ontology
Description: reduction in the amount in the blood of any of the cytokines that bind to the IFN-alpha receptor (IFNAR) complex, a heterodimer of IFNAR1 and IFNAR2 chains, and fulfill key functions in anti-viral immunity
Exact source: MP:0031707

Members (30):
Mavs, Trim65, Siglech, Sting1, Lrrc8e, Usp18, Lrrc55os, Trim41, Klra17, Ifi204, Peli1, Cgas, Trim13, Polg, Tlr7, Zdhhc1, Usp20, Pacsin1, Trim35, Flt3, Zcchc3, Dhx58, Hcfc2, Xaf1, Ifnb1,
Hectd3, Parp9, Rsad2, Irf7, Ddx60
